ZNF18 (zinc finger protein 18)
Homo sapiens, ChEA3 tissue library, all tissues

Content: genes co-expressed with the factor in samples of this tissue

Co-expressed genes (300):
RNF139, GGT2P, RP11-393I2.2, AFTPH, RP13-1056D16.2, DCAF13P1, TMPRSS11GP, BRPF1, DCAF13P3, RP11-731D1.1, RP1-27O5.3, TMPRSS11CP, ARMH4, ZBTB17, ZNF135, NUP160, RPS7P3, FANCG, NANOGP5, TRIM27, AC118758.1, KDM5B, FAM110B, TSSC4, AC069282.6,
RBM6, GTF3C2, ALKAL1, MYL6P1, ADAMTS7P4, GGTLC3, ANKRD10, LINC00265-2P, RCAN3, GLCCI1, NPM1P34, AC090945.1, RP3-415N12.1, INTS12, BCL10, RP11-226E21.4, OTUD6A, RP11-798G7.4, TRIM46, ZWILCH, NPM1P6, MTR, CREB5, NPM1P18, RBM48,
MYEF2, ZNF211, CTD-3105H18.18, RP11-529A4.7, CTC-308K20.3, RP11-343H5.4, MED18, ZNF212, RP11-974F13.1, HSP90AB3P, BMS1P17, HNRNPA1L3, CTD-2554C21.2, ASZ1, ANKRD44, MTERF4, RP11-108K3.5, FSHR, METTL3, RP11-995C19.2, LUZP6, NLRP12, NDUFV2P1, ABCC13, HYKK,
RP11-49K24.6, RP11-3B12.4, FAM76A, MED31, NPM1P19, BCRP2, ZNF823, RPS3AP44, TARBP1, PRPF18, RP11-286H14.4, CTB-50L17.14, MRPL35, AC105052.1, ADCK5, OCLN, ELMO1, C3orf49, RANGRF, MYCBPAP, PRDM12, MRPL50, KBTBD3, RP1-6P5.2, RP11-428G5.7,
RP11-460G11.2, PSMB3P2, IER3IP1, PRKN, RPL21P120, PRORY, DCUN1D1, RPS3AP25, PUM2, PNISR, EEF1A1P9, VN1R1, ST7, RPS3AP5, TRIM61, FYTTD1, RP11-506H20.2, UVSSA, ACER3, SP140L, SLC4A1AP, PNPLA8, AC138517.4, RHOT1P1, RP11-455G16.1,
RPS3AP49, CTD-2349B8.1, MIER1, TCF23, OLA1P3, DDX50P2, LHX6, GOLGA2P11, AC144530.1, PIWIL3, CTC-451P13.1, POLN, AC022182.2, RP11-288E14.2, EFCAB3, RSPH10B2, TCAM1P, LPIN2, ADNP, RP11-147I3.1, IBTK, SENP6, RP11-15G8.1, FOXL2NB, STRC,
DMAC2L, TUBGCP5, PSMD10, RP1-76C18.1, FOXO1, YWHAQP5, HTR7P1, CTC-281F24.3, PCDHGA8, VAMP7, FRG1DP, RPL7P41, GABRP, ZNF254, AC010468.1, ZNF114, TRAV16, CTC-527H23.1, RP11-118H4.1, RPL5P27, IFT88, EEF1GP4, RPL7AP30, NPM1P9, IL15,
RPL7P6, MPZL3, CTD-3035D6.1, RPL7P1, FAM234B, RPL5P23, NAE1, TERB2, TDRD7, TMEM217, AL365202.1, FAM9C, CRLF3, RAB28, ZMYM6, CTD-2021A8.2, H1-12P, RPS3AP47, DBIL5P2, ZCWPW2, SLC22A16, RP11-51L5.5, CTC-543D15.1, AP5S1, IARS2P1,
PABPC3, GLB1L, RPS3AP26, MTFMT, DNAJB13, COX10, ACVR2B, GEMIN8P4, RDH8, ZNF721, SLC36A4, NOL4L, LRRC37A5P, CLHC1, ARHGAP15, FBXO48, RP11-568K15.1, NPM1P21, RPSAP54, HSPD1P3, SEPSECS, ZNF385C, CRX, GS1-124K5.2, CCNYL2,
ADGRA3, RMI1, WBP2NL, DYNAP, RP11-599B13.6, TRMT10B, EEF1A1P2, ACKR2, AC024592.12, MRPL10, CWC27, TEX30, RP4-765C7.2, RP11-500M8.7, GALR1, RP11-439L8.2, ADAM3A, CRIPT, AMN1, DOCK8-AS1, FAM177A1, ST13P19, ACTG1P11, ACTG1P2, KIAA0825,
RP1-34L19.1, EEF1A1P14, ETF1P2, UFM1, RSPH10B, EEF1GP1, INGX, HNRNPA1P6, IP6K3, SLC30A2, NSRP1, ZNF548, NPM1P39, SLC9A7P1, CNOT9, RP11-69L16.5, RP11-762H8.2, HTN3, RP11-274B21.3, FASTKD3, PKD1L2, RBSN, GDPD1, PTPN7, ACTG1P9,
RP11-678L1.1, LAMTOR3, TYSND1, EEF1A1P19, NPM1P33, CCDC163, CCDC158, ZNF717, RP11-7D5.2, ARL13A, MBIP, C2orf92, RP11-44F14.1, C2orf69, KRT8P2, AC110926.4, ZNF442, ZNF99, HNRNPA1P10, XXBAC-BPG111L9.8, H2AZP3, SLC16A12, CYP20A1, RASA2, MSANTD1
